Disease: osteoporosis-pseudoglioma syndrome
Species: Homo sapiens
Database: Alliance of Genome Resources disease annotations
Description: A syndrome characterized by congenital or infancy-onset blindness, very low bone mass, decreased trabecular bone volume, severe juvenile-onset osteoporosis and spontaneous fractures, pseudoglioma, microphthalmia that has material basis in homozygous or compound heterozygous mutation in the LRP5 gene on chromosome 11q13.
Identifier: DOID:0060849
Synonyms: ocular form of osteogenesis imperfecta; OPPG; OPS; osteogenesis imperfecta, ocular form; osteoporosis with pseudoglioma; pseudoglioma with bone fragility
Parent terms: is a autosomal recessive disease; is a osteogenesis imperfecta; is a syndrome
Evidence codes: IAGP association of genotype and phenotype; IEA electronic annotation

Associated genes (1):
- LRP5 (LDL receptor related protein 5): implicated, IAGP PMID:11719191; IAGP PMID:16679074; IAGP | implicated via orthology, IEA based on Lrp5 (Mmu)
